Organism: Homo sapiens
Source: DGIdb

Targets (8):
- CHRM4 (cholinergic receptor muscarinic 4): inhibitor; ChEMBL
- CHRM2 (cholinergic receptor muscarinic 2): inhibitor; ChEMBL
- SCN10A (sodium voltage-gated channel alpha subunit 10): blocker; ChEMBL
- SCN11A (sodium voltage-gated channel alpha subunit 11): blocker; ChEMBL
- CHRM5 (cholinergic receptor muscarinic 5): inhibitor; ChEMBL
- CHRM1 (cholinergic receptor muscarinic 1): inhibitor; ChEMBL
- XK (X-linked Kx blood group antigen, Kell and VPS13A binding protein): TTD
- CHRM3 (cholinergic receptor muscarinic 3): inhibitor; ChEMBL

Compound: AFACIFENACIN
